Organism: Homo sapiens
Source: miEAA, miRBase Seed family mature

microRNAs (1):
hsa-miR-4422

microRNA set: AAAGCAU
